microRNA set: MYO7A
Species: Homo sapiens
Database: miEAA, NPInter mature

microRNAs (8):
- hsa-miR-377-3p
- hsa-miR-10b-3p
- hsa-miR-10a-3p
- hsa-miR-1976
- hsa-miR-4260
- hsa-miR-342-3p
- hsa-miR-486-3p
- hsa-miR-1228-3p
